Motor Cortex-cross-species cluster-Sncg+ GABAergic Neuron 1
Homo sapiens, Enrichr library Azimuth 2023

Set type: marker genes of a cell type
Resource: https://azimuth.hubmapconsortium.org/

Genes (9):
CHRFAM7A, DSCAM, DYNAP, HIF3A, PDE7B, PROX1, SNCG, SORCS1, SP8
